GO term: diacetylchitobiose metabolic process
Species: Escherichia coli K-12
Database: Gene Ontology annotations
Description: The chemical reactions and pathways involving diacetylchitobiose, the N,N'-diacetylated derivative of chitobiose.
Identifier: GO:0052778
Synonyms: diacetylchitobiose metabolism
Parent terms: is a carbohydrate derivative metabolic process
Child terms with annotated genes: diacetylchitobiose catabolic process (2)
Aspect: biological process
Evidence codes: IEP expression pattern

Genes annotated directly (1):
- chiP (chitooligosaccharide outer membrane channel): acts upstream of or within, IEP PMID:19682266

Further genes annotated to more specific terms (2):
chbG, chbF
